# abnormal cartilage tissue morphology

Organism: Xenopus laevis
Source: Xenbase phenotype annotations

Any unspecified morphological anomaly of the cartilage tissue, such as, for example, abnormal shape or colour.

Genes whose perturbation gives this phenotype (5):
- serpine2.S (serpin peptidase inhibitor, clade E (nexin, plasminogen activator inhibitor type 1), member 2 S homeolog): morpholino injection PMID:38634469
- htra1.L (htra serine peptidase 1 L homeolog): mRNA injection PMID:38634469
- serpine2.L (serpin peptidase inhibitor, clade E (nexin, plasminogen activator inhibitor type 1), member 2 L homeolog): morpholino injection PMID:38634469
- htra1.S (htra serine peptidase 1 S homeolog): mRNA injection PMID:38634469
- kmt2d.L (lysine methyltransferase 2D L homeolog): morpholino injection PMID:31813957

Identifier: XPO:0102106
Synonyms: abnormal morphology of cartilage tissue
